# frontal lobe

Organism: Homo sapiens
Source: Harmonizome dataset TISSUES Experimental Tissue Protein Expression Evidence Scores
Set type: tissue
Association: protein-tissue associations by integrating evidence from experimental studies
Measurement: association by data aggregation

Front part of the brain, involved in planning, organizing, problem solving, selective attention, personality and a variety of higher cognitive functions including behavior and emotions. (BRENDA Tissue and Enzyme Source Ontology, BTO_0000484)

Genes (822):
AHNAK, NRIP1, DST, BSN, PPP1R16B, MYH9, MAP1B, NCF1, GPI, USF2, DDI1, HAUS8, NUMA1, NHERF4, MYO5C, AHNAK2, CYRIB, MAP1A, INA, SYTL2, FASN, DMXL2, CLTCL1, NEFM, CLTC,
GFAP, CLU, MYOG, DLG4, APLP1, UBR4, TPI1, TMSB4XP4, S100B, HTT, MYO18A, TUBA4A, CST3, EEF2, NEFL, PYGB, NRGN, HSPA8, ARL6IP1, RPL41, FTH1, ARF3, FLNA, NDRG2, PSAP,
SLC22A17, USH1C, MYF5, MYF6, MYOD1, SYNJ2, SYNJ1, PTGIR, CKB, HSP90AB1, MBP, SEPTIN3, EEA1, RPL10, HSPG2, ATP5F1B, RPL4, STXBP2, STXBP1, UBC, UBB, ACTB, APOD, RAB3A, MX2,
ATP1A3, MX1, MAP6, SDF4, PLP1, PCDH9, SPTB, GDI1, ALDOC, SRCIN1, ATP1B2, EEF1A2, IFNB1, LRPPRC, INHBB, GOLGA7, SOX9, B3GALT2, LDHA, PTMS, ATF4, RPL30, RPL32, RAD23A, CRYAB,
RPL34, MLLT11, BHLHE40, SEPTIN4, COA3, YARS1, MTHFD1L, ST13, PSIP1, SPOCK2, CSE1L, CSRP1, ATP6V1F, ALB, EIF5, NFE2L1, ATP6V1A, IARS1, SARS1, MAPRE3, LDHB, NUCLEOLIN, GUK1, VARS1, HBA2,
RPL36A, NDUFS1, ATP9A, GAPDH, GNAO1, PNRC2, CA11, TMEM59L, SPP1, AAK1, NCAN, SULT4A1, ATP6V1B2, RNF157, EIF4G2, RPL39, CFL2, CFL1, CAMKV, COX4I1, ATP6V0E2, NDRG1, CACNB3, NDRG3, NDRG4,
SRI, QKI, NHP2, PCLO, DNAJC6, NRN1, SAP18, PNISR, MICALL1, GRIA2, SLIRP, GABRA1, DYNC1H1, PGAM1, FABP7, PZP, RPL27A, DDN, LAMC3, LAMC1, MTSS2, ATP1B1, MDH2, PNMA1, BSG,
NF1, DOCK3, AP3D1, TNC, NNT, NSMF, CLPTM1, RPL13A, RPLP1, PHF24, ARHGAP35, PJA2, CRMP1, UNC13A, OLFM1, HADHA, AADACL2, LMO3, VSTM2A, TOB1, RUNDC3A, MAP7D1, DDB1, MADD, HECTD4,
YWHAZ, RPS15A, WASF3, CUTA, HPCAL4, NUP210L, PLEKHB1, SCG3, PTMAP7, LCE1D, HSPH1, VAMP2, VAMP1, SLC6A1, CD14, ERG28, CAPNS1, SLC25A3, RTN4, ATN1, RTN3, PCDHB6, NBEA, GLUD2, CCT2,
PDIA3, SNAP25, MUC2, DNASE1L3, SPMIP2, SIRT2, PPP1R9B, JUNB, FMNL1, RPL28, KIF5B, KIF5A, SLC25A6, RPS4X, FOXC1, PPP2R2C, HSPA4, HSPA5, NNAT, KIF5C, IARS2, USP48, RPL29, RPSA, RPS9,
VDAC1, RPS2, RPS3, RPS5, RPS6, TPRG1L, HSP90AA1, RASD1, TSPAN7, GPM6B, RTL8C, ATP6V1G2, SYT11, ATCAY, CNTN1, ARL8A, ZNF358, PCSK1N, RPS27A, TAF10, LAMA1, SCAMP5, CYC1, LY6E, BHLHE41,
NCDN, ST6GALNAC6, DYNLRB1, LAMA5, LAMA2, PMP22, TMOD2, CLDN11, PRRC2A, PRRC2B, PRRC2C, STUB1, APLP2, PIP5K1C, SATB1, CADM3, FKBP8, SPTAN1, EIF4H, ALDOA, MT3, MYO5A, LINGO1, BLCAP, USP7,
SND1, PI4KA, EIF4B, TPT1, LDB1, PEA15, ADD1, CNIH2, SF3B2, SLC1A2, HIP1R, TPP2, TRIM37, RPL21, RPL26, STX1B, GOT2, GOT1, SPCS2, SUMO3, SEMA4A, CNP, DUSP3, DUSP1, TECR,
STMN3, STMN1, RPL27, PRKCB, ARF1, MAL, MEG3, AGT, AGL, AP2M1, VIM, PARK7, DHCR24, RAB11FIP3, CLIP3, PAK1, CDK5, MIR1244-1, POLR2K, POLR2A, POLR2E, PA2G4, PTP4A2, TMSB4XP8, CUL2,
RDX, IRF7, MRFAP1, RPS13, PCDHB14, GNAI2, ATP6AP2, ATP6AP1, FEZ1, TRIO, MTHFD1, COX7A1, RPS11, RPS16, RPS15, RAB11B, COX6B1, SLC25A12, PCDHB13, EIF4A2, PTPRN, PTPRS, RRAGA, RPS18, IFITM2,
WBP11, ID2, SORL1, IDS, ATP2B2, CLSTN3, CLSTN1, GABARAPL2, GABARAPL3, GABARAPL1, MON1A, AP3B1, AP3B2, COPA, PABPC1L2A, HSBP1, DDX17, PGRMC1, HIVEP2, CASKIN1, SRP9, NFKBIA, ATP5PB, MYO6, SPARCL1,
PLEKHA7, BRSK1, F8A2, RPL19, RPL18, RPL13, RPL15, KCNAB2, PRKCZ, BTBD8, TPTE, L1CAM, TRIR, PCBP1, PRRT2, A2M, C12orf57, SF3A1, ADAR, MIF, PPP2R1A, PRKCG, SERINC3, TMSB4X, KIF3C,
TMBIM6, RPS29, RPS28, RPS20, RPS23, RPS25, RPS24, RPS26, WDR7, COX6A1, GARS1, HIPK2, HNRNPM, HNRNPK, SLAIN1, PCMT1, PGK1, CBX6, NREP, SNX32, RABAC1, CLDND1, WBP1, WBP2, DNASE1L1,
EGR1, DYNLL2, DYNLL1, ENO2, SST, KLK6, RSF1, SNCG, SNCB, TMEM130, RAB5B, RAB5C, SHISA4, SOD1, AKR1B1, AP2B1, RPL37A, DDX24, NSA2, TRAPPC1, H3-5, ZC3H13, UBE2L3, SYN1, CTNNA2,
TUBB, DKK3, MT2A, TESPA1, ARNT2, SV2B, GRIN1, DHX9, DYNC1LI2, SRRM2, BRD2, AP2A1, SBDS, PMS2P5, APP, RFPL1, B2M, GRINA, SV2A, TNR, BRWD1, ITM2C, ACO2, SCD, RPL5,
RPL6, RPL9, RPL8, OAZ1, CNTNAP1, CAMK2A, ITM2B, BSCL2, S100A10, AQP4, LAPTM4A, HSPA1A, QDPR, EDF1, EPRS1, RTBDN, VPS52, CAMTA2, SIRPA, CYP2D6, BEX3, ACTN2, HLA-B, KLHDC3, CYFIP2,
ACACB, ACACA, FTL, XRCC6, XRCC5, ACTN4, ADGRL1, CALR, EEF1A1, MOBP, EEIG1, TUBA1A, HPCA, RTN1, TRMT112, COX5A, FAIM2, NLGN2, GABBR1, MTCH1, RPL12, PPP3CA, SLC17A7, SNAP91, BEX1,
BEX2, VPS13C, VPS13A, RAB3GAP2, SYT1, SYT4, SHANK1, GBX2, PPT1, EPB41L3, EPB41L1, ENO1, ODAD4, DRC7, SYP, SYT5, PTPN11, AARS1, YWHAG, YWHAB, YWHAH, BASP1, CNBP, TSPYL1, KLC2,
RHBDD2, USP11, NRCAM, YWHAE, LRRC4, MAPT, CALM2, MAP4, MAP2, NR1D1, SNRNP200, HNRNPL, TF, PPIA, PLD3, GLUL, PHF23, SMARCC2, CKMT1B, H1-4, DDA1, RGS4, MOG, HSPA4L, TLE5,
THRA, DCXR, SLC38A2, STIP1, UBA1, PDP1, UBA6, CTSD, HSPD1, HNRNPA1, HNRNPA0, UBA52, SCN1B, VSNL1, PFN2, H3-3B, UGGT1, MAST3, NABP2, GRM3, NPR3, RHOB, GPRC5B, FXYD1, CSNK2B,
CIRBP, RNASE1, CNTN2, RPL37, TP53INP2, CDK5R1, KANSL1, ANKRD40, NDUFB8, ANK2, ENC1, DGKZ, RPL31, DBNDD2, SPARC, GIT1, RAB7A, NPEPPS, LETM1, FLNC, FLNB, UCHL1, SS18L2, GNB1, GATM,
PAIP2, FOXG1, KIF1A, IQSEC1, CLASP1, EIF4EBP2, NEFH, GPD2, SLC25A23, CACNG7, ZFP36, KIF1B, HYOU1, P4HB, WSB2, SLC35B2, NAPA, NAPB, ACTR2, ROGDI, UBE2O, B3GNT6, LIMD2, CAMSAP2, EIF1,
S100A1, PMS2P1, CIT, CD63, PSME3IP1, CRIP2, HMGN2, ENSA, LGI3, RPS3A, IFI6, HSP90B1, MPZ, CAP1, FBXL16, GAP43, ATP2A2, LUZP6, PEG3, STK31, MYL6, TNFSF4, RPH3A, RETREG2, ATP1A2,
ATP1A1, MTURN, LGALS1, NPTX1, TUBG1, VCP, VCL, RAC1, MLF2, DPYSL2, ABCA2, SF1, CANX, NAP1L5, NAP1L3, NAP1L2, AGRN, TMSB10, PIP4K2B, PRPF8, MCF2, DMTN, PTGDS, ANKRD36, AP1S2,
SHTN1, IPO5, AMER2, DDX1, ARHGEF2, ARHGEF9, USP22, TBCB, AK1, SNN, PRNP, ERMN, TTYH2, PMP2, LMNB2, CHN1, PREPL, APOE, SPTBN1, MARCKS, ATP5F1A, ATP5PD, ATP5F1D, ARFGEF3, ARFGEF2,
TTYH1, HDLBP, HSPB1, B4GALT5, SMARCE1, ALDH1L1, KRT10, CPE, ATP6V0A1, CAMK2N1, CELSR2, TKT, PRKAR1A, LONP1, MAPK8IP3, ARL6IP5, REEP2, CCNI, BTF3, TOMM7, HMGB1, HEPACAM, ANXA6, CBR1, ATP6V1C1,
EIF3A, KIF18B, KRABD3, ENHO, NCAM2, NCAM1, PIK3R1, MRFAP1L1, LAMP1, PARP1, EIF3C, PURA, ATP6V0C, FGF17, GSK3A, BNIP3L, PKM, BCAS1, NGRN, FAM107A, PEBP1, SERPINI1, TSC22D1, JUND, SELENOW,
CALM1, PRKACB, EML6, PGAM4, SRP14, MDH1, SEPTIN7, TMA7, SLC1A3, GJA1, RETSAT, MORF4L2, COXFA4, MATR3, GPM6A, MOAP1, RPL17P9, CALM3, BPHL, REC114, C1orf56, NME7
